ventral spinal cord interneuron fate commitment (GO:0060579)
Homo sapiens, miEAA, GO Annotations indirect mature

microRNAs (34):
hsa-let-7i-5p, hsa-miR-1-3p, hsa-miR-1203, hsa-miR-1225-3p, hsa-miR-125a-5p, hsa-miR-130a-3p, hsa-miR-130b-5p, hsa-miR-148b-3p, hsa-miR-296-5p, hsa-miR-30b-5p, hsa-miR-30c-5p, hsa-miR-345-3p, hsa-miR-3606-3p, hsa-miR-3943, hsa-miR-4313, hsa-miR-4533, hsa-miR-4659a-3p, hsa-miR-4659b-3p, hsa-miR-4743-5p, hsa-miR-4753-3p, hsa-miR-4768-5p, hsa-miR-4778-3p, hsa-miR-513a-3p, hsa-miR-513c-3p, hsa-miR-6125,
hsa-miR-615-3p, hsa-miR-627-3p, hsa-miR-6809-3p, hsa-miR-6817-3p, hsa-miR-6833-3p, hsa-miR-6873-3p, hsa-miR-6875-3p, hsa-miR-7110-3p, hsa-miR-942-5p
